# Tonsil (part 5 of 5)

Organism: Homo sapiens
Source: Enrichr library Jensen TISSUES
Set type: genes or proteins expressed in a tissue or cell type
Resource: http://tissues.jensenlab.org/

Genes, continued:
SOCS1, SOCS2, SOCS3, SOCS4, SOCS5, SOCS6, SOD1, SOD2, SOFU1, SON, SORBS1, SORBS2, SORBS3, SORCS1, SORCS3, SORL1, SORT1, SOS1, SOS2, SOST, SOWAHB, SOWAHC, SOWAHD, SOX11, SOX17,
SOX2, SOX30, SOX4, SOX6, SOX7, SOX8, SOX9, SP1, SP100, SP110, SP140, SP2, SP3, SP4, SP6, SP8, SP9, SPACA9, SPACDR, SPAG1, SPAG16, SPAG17, SPAG4, SPAG5, SPAG7,
SPAG8, SPAG9, SPANXB1, SPANXC, SPANXD, SPANXN4, SPARC, SPARCL1, SPART, SPAST, SPATA12, SPATA16, SPATA17, SPATA18, SPATA2, SPATA20, SPATA21, SPATA24, SPATA25, SPATA2L, SPATA31D1, SPATA31E1, SPATA31F1, SPATA31G1, SPATA31H1,
SPATA31J1, SPATA32, SPATA33, SPATA45, SPATA6, SPATA6L, SPATA7, SPATA9, SPATC1, SPATC1L, SPATS2, SPATS2L, SPC24, SPC25, SPCS1, SPCS2, SPCS3, SPDL1, SPDYA, SPDYC, SPECC1, SPEF1, SPEG, SPEM2, SPEN,
SPG11, SPG21, SPG7, SPHK1, SPHKAP, SPI1, SPIC, SPICE1, SPIDR, SPINDOC, SPINK2, SPINK4, SPINK5, SPINK6, SPINK7, SPINK9, SPINT1, SPINT2, SPIRE1, SPIRE2, SPMAP1, SPMIP10, SPMIP3, SPMIP4, SPMIP5,
SPMIP6, SPMIP7, SPMIP8, SPMIP9, SPN, SPNS1, SPNS3, SPOCK1, SPOCK2, SPON2, SPOP, SPOPL, SPP1, SPPL2A, SPPL3, SPR, SPRED1, SPRED2, SPRR1A, SPRR1B, SPRR2B, SPRR2D, SPRR2G, SPRR3, SPRR4,
SPRTN, SPRY1, SPRY2, SPRY3, SPRY4, SPRYD3, SPRYD7, SPSB3, SPTA1, SPTAN1, SPTB, SPTBN1, SPTBN2, SPTBN4, SPTLC1, SPTLC3, SPTY2D1, SPX, SQLE, SQOR, SQSTM1, SRA1, SRARP, SRBD1, SRC,
SRCAP, SRCIN1, SRD5A1, SRD5A3, SREBF1, SREBF2, SREK1, SREK1IP1, SRF, SRFBP1, SRGAP1, SRGAP2, SRGN, SRI, SRL, SRM, SRMS, SRP14, SRP19, SRP54, SRP68, SRP72, SRP9, SRPK1, SRPK2,
SRPK3, SRPRA, SRPRB, SRPX2, SRR, SRRD, SRRM1, SRRM2, SRRM3, SRRM4, SRRM5, SRRT, SRSF1, SRSF10, SRSF11, SRSF2, SRSF3, SRSF4, SRSF5, SRSF6, SRSF7, SRSF9, SRY, SS18, SS18L1,
SS18L2, SSB, SSBP1, SSBP2, SSC5D, SSH2, SSH3, SSMEM1, SSR1, SSR2, SSR3, SSR4, SSRP1, SSTR1, SSTR2, SSU72, SSUH2, ST13, ST14, ST18, ST3GAL1, ST3GAL2, ST3GAL3, ST3GAL4, ST3GAL5,
ST3GAL6, ST6GAL1, ST6GAL2, ST6GALNAC1, ST6GALNAC4, ST6GALNAC6, ST7, ST7-OT4, ST7L, ST8SIA1, ST8SIA2, ST8SIA3, ST8SIA4, ST8SIA5, ST8SIA6, STAB1, STAB2, STAC, STAC2, STAG1, STAG2, STAG3, STAM, STAM2, STAMBP,
STAMBPL1, STAP1, STAP2, STARD10, STARD13, STARD3, STARD3NL, STARD4, STARD5, STARD6, STARD7, STARD8, STARD9, STAT1, STAT2, STAT3, STAT4, STAT5A, STAT5B, STAT6, STAU1, STAU2, STC1, STC2, STEAP1,
STEAP2, STEAP3, STEEP1, STIM1, STIM2, STIMATE-MUSTN1, STING1, STIP1, STK10, STK11, STK11IP, STK16, STK17A, STK17B, STK25, STK26, STK32A, STK32B, STK32C, STK33, STK35, STK36, STK38, STK38L, STK39,
STK4, STK40, STKLD1, STMN1, STMN4, STN1, STOM, STOML1, STOML2, STOML3, STON2, STOX1, STPG3, STPG4, STRA13, STRA6, STRAP, STRBP, STRC, STRIP1, STRIP2, STRN, STRN3, STRN4, STS,
STT3A, STT3B, STUB1, STX10, STX11, STX12, STX17, STX18, STX19, STX2, STX3, STX4, STX5, STX6, STX7, STX8, STXBP1, STXBP2, STXBP3, STXBP4, STXBP5, STXBP6, STYK1, STYX, STYXL2,
SUB1, SUCLA2, SUCLG1, SUCLG2, SUCNR1, SUCO, SUDS3, SUFU, SUGCT, SUGP1, SUGP2, SUGT1, SULF1, SULF2, SULT1C3, SULT1E1, SULT2A1, SULT2B1, SULT4A1, SUMF2, SUMO1, SUMO2, SUMO3, SUMO4, SUN1,
SUN2, SUOX, SUPT16H, SUPT20H, SUPT3H, SUPT4H1, SUPT5H, SUPT6H, SUPV3L1, SURF1, SURF2, SURF6, SUSD1, SUSD2, SUSD4, SUSD5, SUSD6, SUZ12, SV2A, SV2B, SV2C, SVBP, SVEP1, SVIL, SVIP,
SVOP, SVOPL, SWAP70, SWI5, SWSAP1, SWT1, SYAP1, SYBU, SYCE1, SYCE1L, SYCE3, SYCN, SYCP2L, SYCP3, SYDE1, SYDE2, SYF2, SYK, SYMPK, SYN1, SYNC, SYNCRIP, SYNDIG1L, SYNE1, SYNE2,
SYNE3, SYNGR1, SYNGR2, SYNGR3, SYNGR4, SYNJ1, SYNJ2, SYNM, SYNPO, SYNPO2, SYNPO2L, SYNRG, SYP, SYPL1, SYPL2, SYT10, SYT12, SYT13, SYT14, SYT15, SYT16, SYT17, SYT4, SYT5, SYT6,
SYT8, SYT9, SYTL1, SYTL2, SYTL3, SYTL4, SYVN1, SZRD1, SZT2, TAAR1, TAB1, TAB2, TAB3, TAC1, TACC1, TACC2, TACC3, TACO1, TACSTD2, TADA1, TADA2B, TADA3, TAF1, TAF10, TAF11,
TAF12, TAF13, TAF15, TAF1A, TAF1D, TAF4, TAF5, TAF6, TAF6L, TAF7, TAF8, TAF9, TAF9B, TAFA1, TAFA2, TAFA4, TAFA5, TAFAZZIN, TAGAP, TAGLN, TAGLN2, TALDO1, TAMALIN, TANC1, TANC2,
TANGO2, TANGO6, TANK, TAOK1, TAOK2, TAOK3, TAP1, TAP2, TAPBP, TAPBPL, TAPT1, TARBP1, TARBP2, TARDBP, TARS1, TARS2, TARS3, TAS1R1, TAS2R39, TAS2R42, TASL, TASOR, TASOR2, TASP1, TATDN1,
TATDN2, TATDN3, TAX1BP1, TAX1BP3, TBATA, TBC1D1, TBC1D10A, TBC1D10B, TBC1D10C, TBC1D12, TBC1D13, TBC1D14, TBC1D15, TBC1D16, TBC1D19, TBC1D2, TBC1D20, TBC1D21, TBC1D22A, TBC1D22B, TBC1D23, TBC1D24, TBC1D25, TBC1D26, TBC1D28,
TBC1D2B, TBC1D3, TBC1D30, TBC1D31, TBC1D32, TBC1D3B, TBC1D3C, TBC1D3F, TBC1D3H, TBC1D4, TBC1D5, TBC1D8, TBC1D8B, TBC1D9, TBC1D9B, TBCA, TBCB, TBCC, TBCE, TBCEL, TBCK, TBK1, TBKBP1, TBL1X, TBL1XR1,
TBL1Y, TBL3, TBPL2, TBR1, TBX10, TBX18, TBX19, TBX2, TBX21, TBX22, TBX3, TBX4, TBX5, TBXAS1, TBXT, TC2N, TCAF2, TCEA1, TCEA2, TCEA3, TCEAL1, TCEAL2, TCEAL3, TCEAL7, TCEAL9,
TCEANC2, TCERG1, TCF12, TCF20, TCF21, TCF23, TCF25, TCF3, TCF4, TCF7, TCF7L1, TCF7L2, TCFL5, TCHH, TCIM, TCIRG1, TCL1A, TCL1B, TCN1, TCOF1, TCP1, TCP10L, TCP10L2, TCP11L1, TCP11L2,
TCTA, TCTN1, TCTN3, TDG, TDO2, TDRD1, TDRD10, TDRD12, TDRD3, TDRD5, TDRD7, TDRD9, TDRKH, TDRP, TEAD3, TEAD4, TEC, TECPR1, TECPR2, TECR, TECRL, TECTA, TEDC1, TEFM, TEK,
TEKT1, TEKT2, TEKT3, TEKT4, TEKTIP1, TEKTL1, TELO2, TENM1, TENM2, TENT4A, TENT4B, TENT5A, TENT5C, TENT5D, TEP1, TEPSIN, TERB1, TERB2, TERF2, TERF2IP, TERT, TES, TESC, TESK1, TESK2,
TESMIN, TESPA1, TET1, TET2, TET3, TEX11, TEX12, TEX13B, TEX14, TEX2, TEX22, TEX26, TEX261, TEX29, TEX35, TEX44, TEX47, TEX56P, TEX9, TF, TFAM, TFAP2A, TFAP2B, TFAP2D, TFAP4,
TFB1M, TFCP2L1, TFDP1, TFDP2, TFE3, TFEB, TFEC, TFF1, TFG, TFIP11, TFPI, TFPI2, TFPT, TFR2, TFRC, TGDS, TGFA, TGFB1, TGFB1I1, TGFB3, TGFBI, TGFBR1, TGFBR2, TGFBR3, TGIF1,
TGIF2LX, TGIF2LY, TGM1, TGM2, TGM3, TGM5, TGM6, TGM7, TGOLN2, TGS1, THADA, THAP10, THAP11, THAP12, THAP2, THAP4, THAP5, THAP7, THAP9, THBD, THBS1, THBS2, THEM4, THEM6, THEMIS,
THEMIS2, THG1L, THNSL1, THNSL2, THOC1, THOC2, THOC3, THOC6, THOC7, THOP1, THRA, THRAP3, THRB, THRSP, THSD1, THSD4, THSD7B, THUMPD1, THUMPD2, THUMPD3, THY1, THYN1, TIAL1, TIAM1, TIAM2,
TICAM1, TICAM2, TIFA, TIGAR, TIGD1, TIGD2, TIGD3, TIGD4, TIGD5, TIGD6, TIGD7, TIMCC, TIMD4, TIMELESS, TIMM10, TIMM10B, TIMM13, TIMM17A, TIMM17B, TIMM21, TIMM22, TIMM23B, TIMM29, TIMM44, TIMM50,
TIMM8A, TIMM8B, TIMM9, TIMMDC1, TIMP1, TIMP2, TIMP3, TIMP4, TINAG, TINAGL1, TINF2, TIPARP, TIPE3, TIPIN, TIPRL, TIRAP, TJAP1, TJP1, TJP2, TJP3, TK1, TKT, TKTL2, TLCD1, TLCD2,
TLCD3B, TLCD4, TLDC2, TLE1, TLE2, TLE3, TLE5, TLK1, TLK2, TLN1, TLN2, TLR10, TLR3, TLR4, TLR5, TLR7, TLR8, TLR9, TLX2, TLX3, TM2D1, TM2D2, TM2D3, TM4SF1, TM4SF4,
TM6SF2, TM7SF3, TM9SF1, TM9SF2, TM9SF3, TM9SF4, TMA16, TMA7, TMBIM1, TMBIM6, TMC1, TMC2, TMC4, TMC5, TMC6, TMC7, TMC8, TMCC1, TMCC2, TMCC3, TMCO1, TMCO4, TMCO6, TMED1, TMED10,
TMED2, TMED3, TMED4, TMED5, TMED8, TMED9, TMEFF2, TMEM100, TMEM106C, TMEM107, TMEM108, TMEM109, TMEM11, TMEM115, TMEM116, TMEM117, TMEM119, TMEM120B, TMEM121, TMEM123, TMEM126A, TMEM126B, TMEM127, TMEM128, TMEM130,
TMEM131, TMEM131L, TMEM132A, TMEM132B, TMEM132C, TMEM134, TMEM138, TMEM139, TMEM140, TMEM141, TMEM143, TMEM144, TMEM145, TMEM147, TMEM14A, TMEM14B, TMEM14EP, TMEM150A, TMEM151A, TMEM151B, TMEM154, TMEM156, TMEM160, TMEM161A, TMEM163,
TMEM164, TMEM165, TMEM168, TMEM17, TMEM170B, TMEM175, TMEM176A, TMEM176B, TMEM177, TMEM178A, TMEM18, TMEM181, TMEM182, TMEM183A, TMEM184B, TMEM184C, TMEM186, TMEM192, TMEM196, TMEM200A, TMEM200C, TMEM202, TMEM203, TMEM204, TMEM205,
TMEM208, TMEM209, TMEM212, TMEM214, TMEM215, TMEM218, TMEM219, TMEM221, TMEM222, TMEM223, TMEM225, TMEM229A, TMEM229B, TMEM230, TMEM231, TMEM232, TMEM233, TMEM234, TMEM237, TMEM243, TMEM245, TMEM248, TMEM25, TMEM252, TMEM254,
TMEM258, TMEM259, TMEM26, TMEM260, TMEM263, TMEM266, TMEM268, TMEM31, TMEM35B, TMEM37, TMEM38A, TMEM38B, TMEM39A, TMEM39B, TMEM40, TMEM41A, TMEM41B, TMEM42, TMEM43, TMEM44, TMEM45A, TMEM45B, TMEM47, TMEM50B, TMEM51,
TMEM51-AS2, TMEM52, TMEM52B, TMEM53, TMEM59, TMEM59L, TMEM61, TMEM62, TMEM63B, TMEM63C, TMEM64, TMEM65, TMEM67, TMEM68, TMEM69, TMEM70, TMEM71, TMEM74, TMEM74B, TMEM78, TMEM79, TMEM86A, TMEM87A, TMEM87B, TMEM88,
TMEM8B, TMEM9, TMEM92, TMEM94, TMEM98, TMEM9B, TMF1, TMIE, TMIGD1, TMIGD2, TMLHE, TMOD3, TMPO, TMPPE, TMPRSS11A, TMPRSS11B, TMPRSS11D, TMPRSS11F, TMPRSS12, TMPRSS15, TMPRSS3, TMPRSS4, TMPRSS7, TMPRSS9, TMSB10,
TMSB4X, TMSB4Y, TMT1A, TMTC1, TMTC2, TMTC3, TMTC4, TMUB1, TMUB2, TMX1, TMX2, TMX3, TMX4, TNC, TNFAIP1, TNFAIP2, TNFAIP3, TNFAIP6, TNFAIP8, TNFRSF10A, TNFRSF10B, TNFRSF10C, TNFRSF11A, TNFRSF11B, TNFRSF12A,
TNFRSF13B, TNFRSF13C, TNFRSF14, TNFRSF17, TNFRSF18, TNFRSF19, TNFRSF1A, TNFRSF1B, TNFRSF21, TNFRSF4, TNFRSF8, TNFRSF9, TNFSF10, TNFSF11, TNFSF12, TNFSF13B, TNFSF15, TNFSF18, TNFSF4, TNFSF9, TNIK, TNIP1, TNIP2, TNIP3, TNK2,
TNKS, TNKS2, TNMD, TNN, TNNI1, TNNI3, TNPO1, TNPO2, TNPO3, TNR, TNRC18, TNRC6A, TNRC6B, TNRC6C, TNS1, TNS2, TNS3, TNS4, TOB1, TOB2, TOGARAM1, TOGARAM2, TOLLIP, TOM1, TOM1L1,
TOM1L2, TOMM20, TOMM20L, TOMM22, TOMM34, TOMM40, TOMM5, TOMM6, TOMM7, TOMM70, TOP1, TOP1MT, TOP2A, TOP2B, TOP3A, TOP6BL, TOPAZ1, TOPBP1, TOPORS, TOR1A, TOR1AIP1, TOR1AIP2, TOR1B, TOR3A, TOR4A,
TOX, TOX2, TOX4, TP53, TP53AIP1, TP53BP1, TP53BP2, TP53I11, TP53I3, TP53RK, TP63, TP73, TPBG, TPCN1, TPCN2, TPD52, TPD52L1, TPD52L2, TPD52L3, TPGS2, TPH1, TPH2, TPI1, TPK1, TPM1,
TPM3, TPM4, TPMT, TPP1, TPP2, TPPP, TPPP2, TPPP3, TPR, TPRA1, TPRG1, TPRKB, TPRN, TPRX1, TPSAB1, TPSD1, TPST1, TPST2, TPT1, TRA2B, TRABD, TRABD2A, TRADD, TRAF1, TRAF2,
TRAF3, TRAF3IP2, TRAF3IP3, TRAF4, TRAF5, TRAF6, TRAF7, TRAFD1, TRAIP, TRAK1, TRAK2, TRAM1, TRAM1L1, TRAM2, TRAP1, TRAPPC1, TRAPPC11, TRAPPC12, TRAPPC13, TRAPPC14, TRAPPC2, TRAPPC2L, TRAPPC3, TRAPPC4, TRAPPC5,
TRAPPC6A, TRAPPC6B, TRAPPC8, TRAPPC9, TRARG1, TRAT1, TRDMT1, TREM1, TREM2, TREML2, TREML4, TRERF1, TREX1, TRH, TRIAP1, TRIB2, TRIB3, TRIM11, TRIM13, TRIM14, TRIM16L, TRIM17, TRIM21, TRIM22, TRIM23,
TRIM24, TRIM25, TRIM28, TRIM29, TRIM3, TRIM32, TRIM33, TRIM35, TRIM37, TRIM38, TRIM41, TRIM42, TRIM43, TRIM44, TRIM45, TRIM47, TRIM49C, TRIM5, TRIM50, TRIM51, TRIM55, TRIM56, TRIM58, TRIM59, TRIM60,
TRIM61, TRIM63, TRIM64C, TRIM65, TRIM66, TRIM67, TRIM68, TRIM69, TRIM7, TRIM71, TRIM8, TRIML2, TRIO, TRIOBP, TRIP11, TRIP12, TRIP4, TRIP6, TRIR, TRMO, TRMT1, TRMT10B, TRMT10C, TRMT11, TRMT112,
TRMT13, TRMT1L, TRMT2A, TRMT2B, TRMT5, TRMT6, TRMT61A, TRMT61B, TRMT9B, TRMU, TRNAU1AP, TRNT1, TRO, TROAP, TRPA1, TRPC1, TRPC4AP, TRPC7, TRPM1, TRPM4, TRPM5, TRPM6, TRPM7, TRPM8, TRPT1,
TRPV2, TRPV4, TRPV6, TRRAP, TRUB1, TRUB2, TSACC, TSC1, TSC2, TSC22D1, TSC22D2, TSC22D3, TSC22D4, TSEN15, TSEN2, TSEN34, TSEN54, TSFM, TSG101, TSGA10, TSHR, TSHZ1, TSHZ2, TSHZ3, TSKS,
TSKU, TSLIG1, TSLIG2, TSLIG3A, TSLIG3B, TSLIG3C, TSN, TSNAX, TSNAXIP1, TSPAN12, TSPAN13, TSPAN15, TSPAN16, TSPAN3, TSPAN31, TSPAN32, TSPAN33, TSPAN6, TSPAN9, TSPO, TSPOAP1, TSPYL1, TSPYL2, TSPYL4, TSPYL6,
TSR1, TSR2, TSR3, TSSC4, TST, TSTD1, TSTD2, TTBK1, TTBK2, TTC1, TTC12, TTC14, TTC16, TTC17, TTC19, TTC21A, TTC21B, TTC22, TTC23, TTC24, TTC27, TTC3, TTC31, TTC32, TTC33,
TTC38, TTC39A, TTC39B, TTC4, TTC5, TTC7A, TTC7B, TTC9C, TTF1, TTF2, TTI1, TTI2, TTK, TTLL1, TTLL10, TTLL11, TTLL12, TTLL13, TTLL2, TTLL4, TTLL6, TTLL7, TTLL8, TTLL9, TTN,
TTPAL, TTR, TTYH2, TTYH3, TUB, TUBA1A, TUBA1B, TUBA1C, TUBA3C, TUBA3E, TUBA4A, TUBA8, TUBAL3, TUBB, TUBB1, TUBB2A, TUBB2B, TUBB3, TUBB4A, TUBB4B, TUBB6, TUBB8, TUBD1, TUBE1, TUBG1,
TUBG2, TUBGCP2, TUBGCP3, TUBGCP4, TUBGCP5, TUBGCP6, TUFM, TUFT1, TULP2, TULP4, TUSC1, TUSC2, TUSC3, TUT1, TUT4, TUT7, TVP23A, TWF1, TWF2, TWSG1, TXLNA, TXLNG, TXN, TXN2, TXNDC11,
TXNDC12, TXNDC15, TXNDC16, TXNDC17, TXNDC5, TXNDC9, TXNIP, TXNL1, TXNL4A, TXNRD1, TXNRD2, TXNRD3, TYK2, TYMP, TYMS, TYMSOS, TYROBP, TYRP1, TYSND1, TYW1, TYW2, TYW3, TYW5, U2AF1, U2AF1L4,
U2AF2, U2SURP, UACA, UAP1, UAP1L1, UBA1, UBA2, UBA3, UBA5, UBA52, UBA6, UBA7, UBAC1, UBAC2, UBALD1, UBAP1, UBAP2, UBAP2L, UBASH3B, UBB, UBC, UBE2A, UBE2B, UBE2C, UBE2D1,
UBE2D2, UBE2D3, UBE2D4, UBE2E1, UBE2E2, UBE2E3, UBE2F, UBE2G1, UBE2H, UBE2I, UBE2J1, UBE2K, UBE2L3, UBE2L6, UBE2M, UBE2N, UBE2NL, UBE2O, UBE2Q1, UBE2Q2, UBE2QL1, UBE2R2, UBE2S, UBE2T, UBE2U,
UBE2V1, UBE2V2, UBE2W, UBE2Z, UBE3A, UBE3B, UBE3C, UBE3D, UBE4A, UBE4B, UBFD1, UBL3, UBL4A, UBL4B, UBL5, UBL7, UBLCP1, UBN1, UBOX5, UBP1, UBQLN1, UBQLN2, UBQLNL, UBR1, UBR2,
UBR3, UBR4, UBR5, UBR7, UBTD1, UBTD2, UBTF, UBXN1, UBXN10, UBXN11, UBXN2B, UBXN4, UBXN6, UBXN7, UCHL1, UCHL3, UCHL5, UCK1, UCKL1, UCMA, UCN, UCN3, UCP1, UCP2, UCP3,
UEVLD, UFC1, UFD1, UFL1, UFM1, UFSP1, UFSP2, UGCG, UGDH, UGGT1, UGGT2, UGP2, UGT3A2, UGT8, UHMK1, UHRF2, UIMC1, ULBP2, ULBP3, ULK2, ULK3, ULK4, UMODL1-AS1, UMPS, UNC119,
UNC13A, UNC13B, UNC13C, UNC45A, UNC50, UNC5B, UNC5C, UNC5CL, UNC5D, UNC80, UNC93A, UNC93B1, UNG, UNK, UPF1, UPF3A, UPF3B, UPK1B, UPK3A, UPK3B, UPK3BL2, UPRT, UQCC1, UQCC2, UQCC3,
UQCC4, UQCC5, UQCC6, UQCR10, UQCR11, UQCRB, UQCRC1, UQCRC2, UQCRFS1, UQCRH, UQCRQ, URB1, URB2, URGCP, URM1, UROC1, UROD, UROS, USB1, USE1, USF1, USF3, USH1C, USH1G, USO1,
USP1, USP10, USP11, USP12, USP13, USP14, USP15, USP16, USP17L10, USP17L13, USP17L15, USP17L18, USP17L2, USP17L20, USP17L21, USP18, USP2, USP20, USP22, USP24, USP25, USP28, USP29, USP30, USP31,
USP32, USP33, USP34, USP35, USP36, USP37, USP4, USP40, USP42, USP43, USP44, USP45, USP46, USP47, USP48, USP49, USP5, USP50, USP53, USP54, USP6NL, USP7, USP8, USP9X, USPL1,
UST, UTP11, UTP14A, UTP14C, UTP18, UTP23, UTP25, UTP3, UTP4, UTP6, UTRN, UTS2, UTS2B, UTY, UVSSA, UXS1, UXT, VAC14, VAMP1, VAMP3, VAMP4, VAMP7, VAMP8, VANGL1, VANGL2,
VAPA, VAPB, VASH1, VASH2, VASN, VASP, VAT1L, VAV1, VAV2, VAV3, VBP1, VCAM1, VCAN, VCF1, VCF2, VCL, VCP, VCPIP1, VCPKMT, VCY1B, VDAC1, VDAC2, VDAC3, VEGFA, VEGFD,
VENTX, VEPH1, VEZF1, VEZT, VGF, VGLL3, VGLL4, VHL, VIL1, VIM, VIP, VIPAS39, VIPR1, VIPR2, VIRMA, VIT, VKORC1, VKORC1L1, VLDLR, VMA12, VMA22, VMO1, VMP1, VNN1, VNN2,
VNN3P, VOPP1, VPREB1, VPREB3, VPS13A, VPS13B, VPS13C, VPS16, VPS18, VPS25, VPS26A, VPS26B, VPS26C, VPS28, VPS29, VPS33A, VPS33B, VPS35, VPS36, VPS37A, VPS37B, VPS37C, VPS37D, VPS39, VPS41,
VPS45, VPS4A, VPS4B, VPS50, VPS51, VPS52, VPS53, VPS72, VPS8, VPS9D1, VRK1, VRK2, VRK3, VRTN, VSIG1, VSIG2, VSIG4, VSIG8, VSTM1, VSTM2A, VSTM2L, VSTM4, VSTM5, VSX2, VTA1,
VTCN1, VTI1A, VTI1B, VWA1, VWA2, VWA3A, VWA5A, VWA5B1, VWA5B2, VWA8, VWC2, VWCE, VWF, VXN, WAC, WAPL, WARS1, WAS, WASF1, WASF2, WASF3, WASH4P, WASHC2A, WASHC3, WASHC4,
WASHC5, WASL, WBP1, WBP11, WBP1L, WBP2, WBP4, WDCP, WDFY1, WDFY3, WDFY4, WDHD1, WDPCP, WDR1, WDR11, WDR12, WDR13, WDR17, WDR18, WDR20, WDR24, WDR25, WDR26, WDR27, WDR3,
WDR31, WDR33, WDR35, WDR36, WDR37, WDR41, WDR43, WDR44, WDR45, WDR45B, WDR46, WDR47, WDR48, WDR53, WDR54, WDR55, WDR59, WDR5B, WDR6, WDR62, WDR64, WDR7, WDR70, WDR72, WDR73,
WDR75, WDR76, WDR77, WDR81, WDR82, WDR83, WDR83OS, WDR86, WDR87, WDR88, WDR89, WDR90, WDR91, WDR93, WDTC1, WEE1, WEE2, WFDC1, WFDC10B, WFDC11, WFDC3, WFDC5, WFIKKN1, WFIKKN2, WFS1,
WHAMM, WHRN, WIF1, WIPF1, WIPF2, WIPF3, WIPI1, WIPI2, WIZ, WNK1, WNK2, WNK3, WNK4, WNT10A, WNT10B, WNT2, WNT3A, WNT4, WNT6, WNT7B, WNT8A, WNT8B, WNT9A, WNT9B, WRAP53,
WRAP73, WRN, WRNIP1, WSB1, WSB2, WSCD2, WT1, WTAP, WWC1, WWC2, WWC3, WWOX, WWP1, WWP2, WWTR1, XAF1, XAGE2, XAGE3, XAGE5, XBP1, XCL1, XCL2, XG, XIAP, XIRP1,
XK, XKR3, XKR4, XKR6, XKR8, XKRX, XPA, XPC, XPNPEP1, XPNPEP2, XPNPEP3, XPO1, XPO5, XPO6, XPO7, XPOT, XRCC1, XRCC4, XRCC5, XRCC6, XRN1, XRN2, XTBD1, XYLB, XYLT1,
YA011, YAE1, YAF2, YAP1, YARS1, YARS2, YBEY, YBX1, YBX3, YEATS2, YEATS4, YES1, YG018, YI025, YI029, YIF1A, YIPF1, YIPF2, YIPF3, YIPF4, YIPF6, YIPF7, YJU2, YJU2B, YK004,
YK019, YKT6, YLPM1, YME1L1, YO026, YOD1, YP021, YPEL1, YPEL2, YPEL3, YPEL4, YPEL5, YQ037, YS003, YTHDC1, YTHDC2, YTHDF1, YTHDF2, YU007, YWHAB, YWHAE, YWHAG, YWHAH, YWHAQ, YWHAZ,
YY1, YY1AP1, YY2, ZAP70, ZAR1L, ZBED1, ZBED10P, ZBED11, ZBED2, ZBED3, ZBED4, ZBED5, ZBED8, ZBED8L, ZBP1, ZBTB1, ZBTB10, ZBTB11, ZBTB14, ZBTB17, ZBTB18, ZBTB2, ZBTB20, ZBTB21, ZBTB22,
ZBTB24, ZBTB25, ZBTB26, ZBTB3, ZBTB33, ZBTB34, ZBTB35, ZBTB37, ZBTB38, ZBTB39, ZBTB4, ZBTB40, ZBTB41, ZBTB43, ZBTB44, ZBTB45, ZBTB46, ZBTB48, ZBTB5, ZBTB6, ZBTB7A, ZBTB7B, ZBTB8A, ZBTB9, ZC2HC1A,
ZC2HC1B, ZC2HC1C, ZC3H11A, ZC3H11D, ZC3H12A, ZC3H12B, ZC3H12C, ZC3H12D, ZC3H13, ZC3H14, ZC3H15, ZC3H18, ZC3H4, ZC3H6, ZC3H7A, ZC3H7B, ZC3H8, ZC3HAV1, ZC3HAV1L, ZC3HC1, ZC4H2, ZCCHC10, ZCCHC12, ZCCHC13, ZCCHC14,
ZCCHC17, ZCCHC2, ZCCHC24, ZCCHC3, ZCCHC4, ZCCHC7, ZCCHC8, ZCCHC9, ZCRB1, ZCWPW1, ZCWPW2, ZDBF2, ZDHHC1, ZDHHC11, ZDHHC11B, ZDHHC12, ZDHHC13, ZDHHC15, ZDHHC17, ZDHHC19, ZDHHC2, ZDHHC20, ZDHHC23, ZDHHC24, ZDHHC3,
ZDHHC4, ZDHHC5, ZDHHC6, ZDHHC7, ZDHHC8, ZDHHC9, ZEB1, ZEB2, ZFAND1, ZFAND2A, ZFAND2B, ZFAND3, ZFAND4, ZFAND5, ZFAND6, ZFC3H1, ZFHX2, ZFHX3, ZFHX4, ZFP1, ZFP14, ZFP2, ZFP28, ZFP3, ZFP30,
ZFP36, ZFP36L1, ZFP36L2, ZFP37, ZFP41, ZFP42, ZFP62, ZFP64, ZFP69, ZFP69B, ZFP90, ZFPL1, ZFPM1, ZFPM2, ZFR, ZFR2, ZFTRAF1, ZFX, ZFY, ZFYVE1, ZFYVE16, ZFYVE19, ZFYVE26, ZFYVE27, ZFYVE28,
ZFYVE9, ZG16, ZGLP1, ZGPAT, ZGRF1, ZHX2, ZHX3, ZIC1, ZIC2, ZIC3, ZIC4, ZIK1, ZIM3, ZKSCAN1, ZKSCAN2, ZKSCAN3, ZKSCAN4, ZKSCAN5, ZKSCAN7, ZKSCAN8, ZMAT2, ZMAT5, ZMIZ1, ZMIZ2, ZMPSTE24,
ZMYM2, ZMYM3, ZMYM4, ZMYM5, ZMYM6, ZMYND10, ZMYND11, ZMYND19, ZMYND8, ZNF106, ZNF114, ZNF12, ZNF124, ZNF133, ZNF134, ZNF135, ZNF140, ZNF142, ZNF143, ZNF146, ZNF148, ZNF155, ZNF157, ZNF16, ZNF160,
ZNF165, ZNF169, ZNF174, ZNF177, ZNF18, ZNF180, ZNF181, ZNF184, ZNF185, ZNF189, ZNF19, ZNF195, ZNF20, ZNF200, ZNF205, ZNF207, ZNF211, ZNF212, ZNF213, ZNF214, ZNF217, ZNF219, ZNF22, ZNF222, ZNF226,
ZNF227, ZNF229, ZNF23, ZNF230, ZNF232, ZNF233, ZNF235, ZNF236, ZNF24, ZNF248, ZNF25, ZNF250, ZNF251, ZNF256, ZNF263, ZNF266, ZNF267, ZNF268, ZNF274, ZNF275, ZNF276, ZNF277, ZNF28, ZNF280A, ZNF280B,
ZNF280C, ZNF280D, ZNF282, ZNF287, ZNF292, ZNF296, ZNF3, ZNF30, ZNF300, ZNF304, ZNF317, ZNF318, ZNF32, ZNF320, ZNF321P, ZNF322, ZNF326, ZNF329, ZNF331, ZNF333, ZNF33A, ZNF33B, ZNF34, ZNF341, ZNF343,
ZNF345, ZNF346, ZNF347, ZNF35, ZNF354A, ZNF354B, ZNF354C, ZNF358, ZNF362, ZNF365, ZNF366, ZNF367, ZNF37A, ZNF382, ZNF383, ZNF384, ZNF385A, ZNF385B, ZNF385D, ZNF391, ZNF394, ZNF396, ZNF397, ZNF404, ZNF407,
ZNF410, ZNF414, ZNF415, ZNF417, ZNF419, ZNF420, ZNF426, ZNF428, ZNF43, ZNF436, ZNF438, ZNF439, ZNF44, ZNF440, ZNF443, ZNF444, ZNF445, ZNF446, ZNF451, ZNF454, ZNF460, ZNF461, ZNF462, ZNF467, ZNF470,
ZNF471, ZNF473, ZNF474, ZNF48, ZNF484, ZNF485, ZNF487, ZNF488, ZNF490, ZNF497, ZNF500, ZNF501, ZNF502, ZNF503, ZNF507, ZNF510, ZNF511, ZNF512, ZNF512B, ZNF513, ZNF514, ZNF516, ZNF518B, ZNF521, ZNF524,
ZNF526, ZNF527, ZNF529, ZNF530, ZNF540, ZNF541, ZNF543, ZNF544, ZNF546, ZNF547, ZNF548, ZNF549, ZNF550, ZNF554, ZNF555, ZNF557, ZNF558, ZNF559, ZNF562, ZNF563, ZNF565, ZNF567, ZNF569, ZNF570, ZNF572,
ZNF573, ZNF574, ZNF575, ZNF576, ZNF577, ZNF579, ZNF580, ZNF581, ZNF582, ZNF583, ZNF584, ZNF586, ZNF587, ZNF589, ZNF592, ZNF593, ZNF594, ZNF595, ZNF596, ZNF598, ZNF599, ZNF605, ZNF606, ZNF607, ZNF608,
ZNF609, ZNF610, ZNF613, ZNF614, ZNF615, ZNF618, ZNF619, ZNF620, ZNF622, ZNF623, ZNF624, ZNF626, ZNF627, ZNF628, ZNF629, ZNF638, ZNF639, ZNF641, ZNF644, ZNF646, ZNF648, ZNF649, ZNF652, ZNF653, ZNF654,
ZNF655, ZNF658, ZNF66, ZNF660, ZNF662, ZNF665, ZNF667, ZNF668, ZNF669, ZNF670, ZNF671, ZNF672, ZNF674, ZNF677, ZNF678, ZNF680, ZNF682, ZNF683, ZNF684, ZNF687, ZNF688, ZNF689, ZNF69, ZNF691, ZNF692,
ZNF695, ZNF696, ZNF699, ZNF7, ZNF70, ZNF700, ZNF701, ZNF703, ZNF704, ZNF706, ZNF707, ZNF709, ZNF71, ZNF710, ZNF711, ZNF717, ZNF721, ZNF74, ZNF740, ZNF746, ZNF747, ZNF749, ZNF750, ZNF75A, ZNF75D,
ZNF76, ZNF763, ZNF764, ZNF766, ZNF768, ZNF770, ZNF772, ZNF773, ZNF774, ZNF776, ZNF777, ZNF778, ZNF780A, ZNF780B, ZNF782, ZNF784, ZNF786, ZNF787, ZNF79, ZNF790, ZNF791, ZNF792, ZNF793, ZNF799, ZNF8,
ZNF80, ZNF800, ZNF804A, ZNF804B, ZNF805, ZNF81, ZNF813, ZNF816, ZNF823, ZNF827, ZNF83, ZNF830, ZNF831, ZNF836, ZNF837, ZNF839, ZNF84, ZNF841, ZNF844, ZNF846, ZNF85, ZNF852, ZNF860, ZNF862, ZNF875,
ZNF891, ZNF90, ZNF91, ZNFX1, ZNG1A, ZNG1B, ZNG1E, ZNG1F, ZNHIT1, ZNHIT6, ZNRD2, ZNRF1, ZNRF2, ZNRF3, ZNRF4, ZP1, ZP2, ZP3, ZP4, ZPR1, ZRANB1, ZRANB2, ZRANB3, ZRSR2, ZRSR2P1,
ZSCAN1, ZSCAN12, ZSCAN16, ZSCAN18, ZSCAN2, ZSCAN20, ZSCAN21, ZSCAN22, ZSCAN23, ZSCAN25, ZSCAN29, ZSCAN30, ZSCAN31, ZSCAN32, ZSCAN4, ZSCAN5A, ZSCAN5B, ZSCAN5C, ZSCAN9, ZSWIM1, ZSWIM2, ZSWIM5, ZSWIM6, ZSWIM7, ZSWIM8,
ZUP1, ZW10, ZWILCH, ZWINT, ZXDA, ZXDB, ZYX
